Organism: Homo sapiens
Source: Enrichr library lncHUB lncRNA Co-Expression
Set type: genes whose expression correlates most with the named gene across public RNA-seq samples
Resource: https://amp.pharm.mssm.edu/lnchub/

Genes (100):
- ZNF891 (zinc finger protein 891)
- TAS2R50 (taste 2 receptor member 50)
- RGPD5 (RANBP2 like and GRIP domain containing 5)
- N4BP2L2 (NEDD4 binding protein 2 like 2)
- ANKRD61 (ankyrin repeat domain 61)
- PHC3 (polyhomeotic homolog 3)
- ADAM20 (ADAM metallopeptidase domain 20)
- ZNF805 (zinc finger protein 805)
- AGO3 (argonaute RISC catalytic component 3)
- LCOR (ligand dependent nuclear receptor corepressor)
- ZNF782 (zinc finger protein 782)
- BLTP1 (bridge-like lipid transfer protein family member 1)
- MTX3 (metaxin 3)
- CCDC144A (coiled-coil domain containing 144A)
- TAS2R20 (taste 2 receptor member 20)
- C11orf65 (chromosome 11 open reading frame 65)
- ZNF91 (zinc finger protein 91)
- RC3H1 (ring finger and CCCH-type domains 1)
- MAK (male germ cell associated kinase)
- ZNF81 (zinc finger protein 81)
- ZNF460 (zinc finger protein 460)
- ZNF717 (zinc finger protein 717)
- GDAP2 (ganglioside induced differentiation associated protein 2)
- KIAA0825 (KIAA0825)
- ZNF124 (zinc finger protein 124)
- MAP3K2 (mitogen-activated protein kinase kinase kinase 2)
- NFAT5 (nuclear factor of activated T cells 5)
- CPLANE1 (ciliogenesis and planar polarity effector complex subunit 1)
- TAS2R4 (taste 2 receptor member 4)
- NOTCH2NLA (notch 2 N-terminal like A)
- ZBTB37 (zinc finger and BTB domain containing 37)
- WDPCP (WD repeat containing planar cell polarity effector)
- PLEKHA3 (pleckstrin homology domain containing A3)
- CCDC7 (coiled-coil domain containing 7)
- ANKRD36B (ankyrin repeat domain 36B)
- SHPRH (SNF2 histone linker PHD RING helicase)
- TAS2R30 (taste 2 receptor member 30)
- TAS2R46 (taste 2 receptor member 46)
- RGPD6 (RANBP2 like and GRIP domain containing 6)
- ANKAR (ankyrin and armadillo repeat containing)
- GCNT7 (glucosaminyl (N-acetyl) transferase family member 7)
- OR11H12 (olfactory receptor family 11 subfamily H member 12)
- OR14A2 (olfactory receptor family 14 subfamily A member 2)
- HAPSTR1 (HUWE1 associated protein modifying stress responses)
- TYW5 (tRNA-yW synthesizing protein 5)
- TAS2R31 (taste 2 receptor member 31)
- DGKH (diacylglycerol kinase eta)
- ZNF283 (zinc finger protein 283)
- GPR52 (G protein-coupled receptor 52)
- UBN2 (ubinuclein 2)
- ANKRD36 (ankyrin repeat domain 36)
- TAS2R13 (taste 2 receptor member 13)
- NEBL (nebulette)
- INO80D (INO80 complex subunit D)
- SPDYE16 (speedy/RINGO cell cycle regulator family member E16)
- MYSM1 (Myb like, SWIRM and MPN domains 1)
- ANKRD36C (ankyrin repeat domain 36C)
- OCLM
- OR2A2 (olfactory receptor family 2 subfamily A member 2)
- POU5F2 (POU domain class 5, transcription factor 2)
- ZNF587B (zinc finger protein 587B)
- SPDYE5 (speedy/RINGO cell cycle regulator family member E5)
- SLC9C1 (solute carrier family 9 member C1)
- GJA9 (gap junction protein alpha 9)
- KCNRG (potassium channel regulator)
- FSIP2 (fibrous sheath interacting protein 2)
- DIP2C-AS1 (DIP2C antisense RNA 1)
- TAS2R39 (taste 2 receptor member 39)
- BRWD1 (bromodomain and WD repeat domain containing 1)
- GPR82 (G protein-coupled receptor 82)
- PBOV1 (prostate and breast cancer overexpressed 1)
- MBD5 (methyl-CpG binding domain protein 5)
- PRSS48 (serine protease 48)
- KMT2C (lysine methyltransferase 2C)
- ZBED6 (zinc finger BED-type containing 6)
- TRIM13 (tripartite motif containing 13)
- OR1L4 (olfactory receptor family 1 subfamily L member 4)
- ATXN1 (ataxin 1)
- ZBTB20 (zinc finger and BTB domain containing 20)
- SPDYE1 (speedy/RINGO cell cycle regulator family member E1)
- OR1L6 (olfactory receptor family 1 subfamily L member 6)
- LPP (LIM domain containing preferred translocation partner in lipoma)
- ATAD2B (ATPase family AAA domain containing 2B)
- ASH1L (ASH1 like histone lysine methyltransferase)
- ZNF852 (zinc finger protein 852)
- WDR74 (WD repeat domain 74)
- HELZ (helicase with zinc finger)
- TAS2R3 (taste 2 receptor member 3)
- CDR1 (cerebellar degeneration related 1)
- ZNF483 (zinc finger protein 483)
- VMP1 (vacuole membrane protein 1)
- TNRC6B (trinucleotide repeat containing adaptor 6B)
- VPS13B (vacuolar protein sorting 13 homolog B)
- ALMS1 (ALMS1 centrosome and basal body associated protein)
- ELK4 (ETS transcription factor ELK4)
- TAS2R19 (taste 2 receptor member 19)
- OR11H1 (olfactory receptor family 11 subfamily H member 1)
- BIRC6 (baculoviral IAP repeat containing 6)
- SPATA31G1 (SPATA31 subfamily G member 1)
- ZNF407 (zinc finger protein 407)

Set: CACNA1C-AS4
